Pleurocordyceps sinensis: curated Gene Ontology annotations
Source: UniProt-GOA
Evidence codes: ISS sequence or structural similarity

superoxide dismutase activity (molecular function, GO:0004784)
- SOD1 (Superoxide dismutase [Cu-Zn]): enables, ISS

cytoplasm (cellular component, GO:0005737)
- SOD1: located in, ISS
